Organism: Homo sapiens
Source: miEAA, miRPathDB GO Molecular function mature

microRNAs (2):
hsa-miR-214-3p, hsa-miR-145-5p

microRNA set: DNA replication origin binding
